Increased adipose tissue around the neck
Homo sapiens, Human Phenotype Ontology gene annotations

An increased amount of subcutaneous fat tissue around the neck.

Identifier: HP:0000468
Synonyms: Increased fat around the neck
Parent terms: is a Increased adipose tissue; is a Abnormal neck morphology

Genes with this phenotype in their diseases (3):
- LIPE (lipase E, hormone sensitive type): LIPE-related familial partial lipodystrophy (ORPHA:435660, obligate)
- LMNA (lamin A/C): Autosomal semi-dominant severe lipodystrophic laminopathy (ORPHA:280365, frequent); mandibuloacral dysplasia with type A lipodystrophy (OMIM:248370); familial partial lipodystrophy, Dunnigan type (OMIM:151660)
- NOTCH3 (notch receptor 3): familial partial lipodystrophy type 1 (OMIM:608600)
